Disease: Genetic Predisposition to Disease
Species: Homo sapiens
Database: Comparative Toxicogenomics Database
Identifier: MESH:D020022

Marker or mechanism genes (50):
- ABAT (4-aminobutyrate aminotransferase): PMID 21552517
- ABCB1 (ATP binding cassette subfamily B member 1): PMID 22311042
- ACE (angiotensin I converting enzyme): PMID 18727619
- ADH1B (alcohol dehydrogenase 1B (class I), beta polypeptide): PMID 16404797, 17590986
- ADH1C (alcohol dehydrogenase 1C (class I), gamma polypeptide): PMID 16404797
- ADORA1 (adenosine A1 receptor): PMID 19019667
- ADORA2A (adenosine A2a receptor): PMID 19019667
- ALAD (aminolevulinate dehydratase): PMID 20123609
- ALDH2 (aldehyde dehydrogenase 2 family member): PMID 16404797, 17590986
- ANKRD20A2P (ankyrin repeat domain 20 family member A2, pseudogene): PMID 29054765
- APEX1 (apurinic/apyrimidinic endodeoxyribonuclease 1): PMID 24036326
- ARHGEF5 (Rho guanine nucleotide exchange factor 5): PMID 29054765
- BAP1 (BRCA1 associated deubiquitinase 1): PMID 24928783
- CACNA1C (calcium voltage-gated channel subunit alpha1 C): PMID 28696432
- CAT (catalase): PMID 35764155
- CHD4 (chromodomain helicase DNA binding protein 4): PMID 35362730
- CYP17A1 (cytochrome P450 family 17 subfamily A member 1): PMID 35764155
- CYP2C19 (cytochrome P450 family 2 subfamily C member 19): PMID 27356304
- EGF (epidermal growth factor): PMID 14514962
- ERCC1 (ERCC excision repair 1, endonuclease non-catalytic subunit): PMID 24036326
- ERCC4 (ERCC excision repair 4, endonuclease catalytic subunit): PMID 24036326
- ERCC5 (ERCC excision repair 5, endonuclease): PMID 34182385
- ESR1 (estrogen receptor 1): PMID 35764155
- FCER1G (Fc epsilon receptor Ig): PMID 18595682
- GATAD2A (GATA zinc finger domain containing 2A): PMID 35362730
- GPX1 (glutathione peroxidase 1): PMID 35764155
- GSTM1 (glutathione S-transferase mu 1): PMID 24036326
- HLA-A (major histocompatibility complex, class I, A): PMID 3459889
- HLA-B (major histocompatibility complex, class I, B): PMID 3459889
- IL10 (interleukin 10): PMID 19222424
- IL1B (interleukin 1 beta): PMID 22467534
- IL4R (interleukin 4 receptor): PMID 30472377
- JAK2 (Janus kinase 2): PMID 29047144
- KCNJ8 (potassium inwardly rectifying channel subfamily J member 8): PMID 19120683
- MECOM (MDS1 and EVI1 complex locus): PMID 29047144
- MSH6 (mutS homolog 6): PMID 29616133
- MSLN (mesothelin): PMID 35396937
- MT2A (metallothionein 2A): PMID 27122239
- MYO18B (myosin XVIIIB): PMID 29054765
- OGG1 (8-oxoguanine DNA glycosylase): PMID 24036326
- PON1 (paraoxonase 1): PMID 35764155
- PPP3CC (protein phosphatase 3 catalytic subunit gamma): PMID 29275364
- RAD51 (RAD51 recombinase): PMID 22613844
- SLC6A3 (solute carrier family 6 member 3): PMID 27219321
- SOD1 (superoxide dismutase 1): PMID 35764155
- TERT (telomerase reverse transcriptase): PMID 29047144
- TGFA (transforming growth factor alpha): PMID 14514962
- XRCC3 (X-ray repair cross complementing 3): PMID 22613844
- ZNF595 (zinc finger protein 595): PMID 29054765
- ZNF812P (zinc finger protein 812, pseudogene): PMID 29054765
